Organism: Homo sapiens
Source: miEAA, NPInter mature

microRNAs (4):
- hsa-miR-199a-5p
- hsa-miR-199b-5p
- hsa-miR-3129-5p
- hsa-miR-874-3p

microRNA set: AP000469.2
